# ATP-dependent polyribonucleotide 5'-hydroxyl-kinase activity

Organism: Sus scrofa
Source: Gene Ontology annotations
Aspect: molecular function
Evidence codes: IEA electronic annotation

Catalysis of the reaction: ATP + 5'-dephospho-RNA = ADP + 5'-phospho-RNA.

Genes annotated directly (1):
- CLP1 (cleavage factor polyribonucleotide kinase subunit 1): enables, IEA

Identifier: GO:0051736
Synonyms: ATP-dependent polyribonucleotide kinase activity; ATP-dependent RNA kinase activity
Parent terms: is a ATP-dependent polynucleotide 5'-hydroxyl-kinase activity
